Organism: Mus musculus
Source: miEAA, GO Annotations indirect mature

microRNAs (8):
mmu-miR-1933-3p, mmu-miR-324-3p, mmu-miR-431-5p, mmu-miR-3065-5p, mmu-miR-706, mmu-miR-677-5p, mmu-miR-669e-5p, mmu-miR-3074-2-3p

microRNA set: glomerular endothelium development (GO:0072011)
